Factor: ATF7 (activating transcription factor 7) (part 1 of 4)
Species: Homo sapiens
Database: GTRD 20.06
Method: at least one ChIP-seq meta-cluster of the factor in the promoter, -1000 to +100 bp from the transcription start site

Bound genes (11443):
7SK, AAAS, AACS, AAGAB, AAK1, AAMDC, AANAT, AARS1, AARS2, AASDH, AASDHPPT, AASS, AATBC, ABALON, ABCA10, ABCA11P, ABCA15P, ABCA17P, ABCA3, ABCA6, ABCA7, ABCA8, ABCB10, ABCB5, ABCB6,
ABCB8, ABCB9, ABCC1, ABCC10, ABCC3, ABCD1, ABCE1, ABCF1, ABCF3, ABCG1, ABHD11, ABHD12, ABHD16A, ABHD17A, ABHD17C, ABHD18, ABHD2, ABHD3, ABHD5, ABHD8, ABI1, ABI3BP, ABITRAM, ABL1, ABL2,
ABLIM1, ABLIM2, ABLIM3, ABO, ABR, ABT1, ABTB1, AC000035.1, AC001226.1, AC002310.2, AC002456.1, AC003102.1, AC003991.1, AC004053.1, AC004054.1, AC004232.1, AC004233.1, AC004233.2, AC004477.3, AC004594.1, AC004771.3, AC004803.1, AC004817.3, AC004825.2, AC004839.2,
AC004908.2, AC004917.1, AC005154.4, AC005225.3, AC005229.4, AC005332.4, AC005342.1, AC005523.1, AC005537.1, AC005540.1, AC005597.1, AC005606.2, AC005614.1, AC005618.1, AC005696.1, AC005722.4, AC005759.1, AC005789.1, AC005840.2, AC005920.1, AC006058.3, AC006063.1, AC006213.4, AC006372.2, AC006460.1,
AC006557.3, AC006581.1, AC006960.3, AC007029.1, AC007036.1, AC007106.1, AC007250.1, AC007403.1, AC007529.1, AC007570.1, AC007728.3, AC007780.1, AC007923.4, AC007950.1, AC008067.1, AC008149.1, AC008280.3, AC008438.2, AC008443.4, AC008507.2, AC008572.1, AC008592.2, AC008655.1, AC008667.3, AC008667.4,
AC008686.1, AC008687.2, AC008735.2, AC008738.2, AC008759.3, AC008763.1, AC008764.7, AC009086.2, AC009088.3, AC009093.4, AC009097.3, AC009127.1, AC009133.4, AC009271.1, AC009403.2, AC009446.1, AC009509.2, AC009522.1, AC009630.2, AC009686.1, AC009812.1, AC009950.1, AC009961.1, AC010105.1, AC010205.1,
AC010319.3, AC010320.4, AC010327.5, AC010333.3, AC010336.1, AC010445.1, AC010504.1, AC010542.2, AC010595.1, AC010761.2, AC010761.6, AC010907.2, AC011445.1, AC011445.2, AC011450.1, AC011466.3, AC011524.2, AC011731.1, AC011815.1, AC012213.4, AC012306.2, AC012313.7, AC012313.9, AC012366.1, AC012368.1,
AC013436.1, AC013565.3, AC013652.2, AC013724.1, AC013726.1, AC015631.1, AC015712.7, AC015722.1, AC015795.1, AC015819.2, AC015849.2, AC015911.2, AC015912.3, AC015922.2, AC015922.3, AC015936.2, AC016027.1, AC016257.1, AC016717.1, AC016717.2, AC016722.3, AC016738.1, AC016773.1, AC016831.1, AC017002.1,
AC017015.2, AC017083.1, AC017104.1, AC018653.3, AC018761.3, AC019131.1, AC020656.1, AC020743.1, AC020743.3, AC020910.5, AC020922.4, AC020934.2, AC020978.5, AC021422.1, AC022098.4, AC022146.2, AC022431.1, AC022509.4, AC022613.2, AC022762.1, AC022784.6, AC023034.2, AC023509.3, AC024267.6, AC024651.2,
AC025031.4, AC025048.1, AC025187.1, AC025283.2, AC025887.1, AC026191.1, AC026347.1, AC026458.2, AC026461.3, AC026471.1, AC026471.4, AC026691.1, AC026765.2, AC026803.2, AC027031.2, AC027307.1, AC027644.3, AC027682.4, AC027801.1, AC034102.3, AC034223.1, AC036214.2, AC039056.1, AC040914.1, AC044839.2,
AC044849.1, AC051619.6, AC051619.8, AC055811.1, AC063976.1, AC064801.1, AC064836.2, AC067817.1, AC067930.1, AC067969.2, AC068205.1, AC068205.2, AC068389.2, AC068418.1, AC068473.5, AC068790.3, AC068831.6, AC068898.1, AC068898.2, AC068987.1, AC069209.1, AC069213.1, AC069287.3, AC073257.2, AC073263.1,
AC073283.2, AC073333.1, AC073842.2, AC073864.1, AC073957.1, AC073957.2, AC074029.3, AC074032.1, AC074050.2, AC074194.1, AC074286.1, AC074327.1, AC078846.1, AC078850.2, AC078906.1, AC079075.1, AC079163.1, AC079210.1, AC079226.2, AC079305.1, AC079313.2, AC079336.1, AC079447.1, AC079684.1, AC083843.2,
AC083900.1, AC084018.1, AC084018.2, AC084036.1, AC084125.1, AC084809.1, AC084864.1, AC084871.1, AC087190.2, AC087239.1, AC087388.1, AC087500.2, AC087501.1, AC087521.3, AC087752.3, AC090360.1, AC090506.1, AC090844.2, AC091045.1, AC091151.1, AC091182.2, AC091271.1, AC091729.2, AC091860.2, AC092067.1,
AC092112.1, AC092159.3, AC092336.1, AC092431.1, AC092468.1, AC092839.2, AC092944.1, AC092953.2, AC093206.1, AC093249.2, AC093424.1, AC093484.2, AC093503.1, AC093512.1, AC093534.2, AC093627.7, AC093916.1, AC095057.2, AC096920.1, AC096992.2, AC098850.2, AC098934.4, AC100778.3, AC100788.1, AC100791.2,
AC100830.2, AC100835.1, AC102797.1, AC103591.3, AC103702.1, AC103724.3, AC103794.1, AC103952.1, AC104123.1, AC104187.1, AC104461.1, AC104534.1, AC104836.1, AC104985.2, AC105105.1, AC105105.3, AC105105.4, AC105137.2, AC106028.4, AC106739.1, AC106791.2, AC107072.1, AC107074.1, AC107909.2, AC108058.1,
AC108136.1, AC108463.2, AC108463.3, AC108693.2, AC108751.4, AC109322.1, AC109464.1, AC109597.2, AC110769.2, AC111149.2, AC111170.1, AC112236.2, AC112484.1, AC112721.2, AC113192.3, AC113331.1, AC114271.1, AC114401.1, AC114803.1, AC114956.3, AC116021.1, AC116025.2, AC117473.1, AC119677.1, AC120024.1,
AC120498.9, AC121338.1, AC121338.2, AC123595.2, AC123912.2, AC124276.1, AC124290.2, AC125613.1, AC126696.1, AC127002.2, AC127024.2, AC127496.5, AC128709.3, AC129807.1, AC130371.1, AC131934.1, AC132872.2, AC133106.1, AC133550.3, AC133919.2, AC134043.2, AC134312.6, AC134682.1, AC134772.1, AC135048.3,
AC135050.5, AC135279.4, AC135782.3, AC136431.1, AC136475.5, AC136475.7, AC137590.2, AC137630.3, AC137834.2, AC137894.1, AC138331.1, AC138466.1, AC139149.1, AC139493.2, AC139530.1, AC140118.1, AC140725.1, AC142472.1, AC211476.2, AC231533.1, AC233280.1, AC239799.1, AC242426.2, AC242426.3, AC243585.2,
AC243654.3, AC243829.2, AC243960.1, AC244453.2, AC245014.1, AC245014.3, AC245052.1, ACAA1, ACAA2, ACAA2P1, ACACA, ACAD10, ACAD8, ACAD9, ACADM, ACADVL, ACAP1, ACAP3, ACAT2, ACBD3, ACBD4, ACBD5, ACD, ACE3P, ACHE,
ACIN1, ACKR2, ACKR3, ACKR5, ACLY, ACO2, ACOT7, ACOT8, ACOT9, ACOX2, ACOX3, ACOXL-AS1, ACP6, ACSBG2, ACSF3, ACSL3, ACSL6, ACSM1, ACSM3, ACSS1, ACSS2, ACTB, ACTBL2, ACTE1P, ACTG1,
ACTG1P25, ACTL6A, ACTL6B, ACTL7A, ACTL9, ACTN1, ACTN1-DT, ACTN4, ACTR1B, ACTR2, ACTR3, ACTR3C, ACTR5, ACTR6, ACTR8, ACVR1, ACVRL1, ACYP2, ADA, ADA2, ADAD2, ADAM10, ADAM15, ADAM18, ADAM19,
ADAM22, ADAM28, ADAM29, ADAM9, ADAMTS1, ADAMTS10, ADAMTS13, ADAMTS6, ADAMTS7P4, ADAMTSL4, ADAMTSL5, ADAP1, ADAP2, ADAR, ADARB1, ADAT1, ADAT2, ADCK1, ADCY3, ADCY4, ADCY5, ADCY7, ADCY8, ADD1, ADD3,
ADD3-AS1, ADGRA2, ADGRB3, ADGRD1, ADGRE3, ADGRE5, ADGRF3, ADGRG1, ADGRG3, ADGRG7, ADGRL1, ADGRV1, ADHFE1, ADIPOR1, ADIPOR2, ADK, ADNP, ADNP2, ADO, ADORA2A, ADPGK-AS1, ADPRH, ADPRHL1, ADPRS, ADRA1A,
ADRA1D, ADRM1, ADSL, ADSS1, ADSS2, AEBP2, AF111167.1, AF127936.1, AF129408.1, AF131215.7, AF213884.3, AF230666.1, AF241728.1, AFAP1, AFAP1-AS1, AFDN, AFF1, AFF2, AFF4, AFF4-DT, AFG2B, AFG3L2, AFP, AFTPH, AGA,
AGAP2, AGAP3, AGBL3, AGBL4-AS1, AGBL5, AGBL5-AS1, AGK, AGK-DT, AGO2, AGPAT2, AGPAT3, AGPAT4, AGPS, AGRN, AGTPBP1, AGTR1, AHCYL1, AHCYL2, AHDC1, AHI1, AHI1-DT, AHNAK, AHNAK2, AHR, AHSA1,
AHSA2P, AHSG, AIF1, AIG1, AIM2, AIMP1, AIMP2, AIRIM, AJ003147.1, AJ239322.2, AJM1, AJUBA, AK2, AK4, AK6, AKAP10, AKAP11, AKAP13, AKAP17A, AKAP19, AKAP2, AKAP3, AKAP6, AKAP7, AKAP8,
AKAP9, AKIRIN1, AKNA, AKNAD1, AKR1A1, AKR1B15, AKR1C2, AKR1D1, AKT1S1, AKT2, AKTIP, AL008635.1, AL008718.2, AL008723.1, AL009050.1, AL020996.1, AL020997.2, AL021026.1, AL022157.1, AL022313.2, AL023881.1, AL031123.2, AL031281.2, AL031428.1, AL031432.3,
AL031665.2, AL033504.1, AL033528.2, AL034428.1, AL034548.1, AL035427.1, AL035658.1, AL035691.1, AL049536.1, AL049775.2, AL049829.2, AL078599.2, AL109614.1, AL109811.4, AL117332.1, AL118558.3, AL121672.1, AL121782.1, AL121820.2, AL121829.2, AL121845.4, AL121892.1, AL121902.1, AL121944.1, AL122034.1,
AL132796.1, AL132857.1, AL133215.1, AL133247.1, AL133467.2, AL135818.2, AL135905.1, AL136295.2, AL136301.1, AL136307.1, AL136309.4, AL136439.1, AL136460.1, AL137076.1, AL137078.1, AL137078.2, AL137802.2, AL137856.1, AL138478.1, AL138767.1, AL138831.1, AL138831.2, AL138966.2, AL139035.1, AL139099.1,
AL139099.4, AL139288.1, AL139412.1, AL157392.3, AL157400.1, AL157888.1, AL158151.3, AL158151.4, AL158817.1, AL158832.1, AL158847.1, AL160004.1, AL160153.1, AL160291.1, AL160313.1, AL160408.3, AL161421.1, AL161638.1, AL161640.1, AL161729.1, AL161729.2, AL161756.1, AL161937.1, AL161938.1, AL162632.3,
AL162741.1, AL163953.1, AL353651.1, AL353651.2, AL353771.1, AL353801.3, AL354707.1, AL354919.2, AL354984.2, AL355001.2, AL355075.1, AL355075.4, AL355297.2, AL355490.2, AL355990.2, AL355994.3, AL356130.2, AL356361.2, AL356414.1, AL357033.3, AL357314.1, AL357833.1, AL358393.1, AL358472.4, AL358613.2,
AL358933.1, AL358937.1, AL359258.2, AL359397.1, AL359636.1, AL359711.2, AL359878.1, AL360012.1, AL360181.4, AL360268.1, AL390066.1, AL390816.1, AL390962.1, AL391262.1, AL442071.1, AL442163.1, AL445490.1, AL449266.1, AL450306.1, AL450468.2, AL451085.1, AL451137.2, AL512357.1, AL512604.3, AL513165.1,
AL513314.1, AL513320.1, AL590408.1, AL590787.1, AL592164.1, AL592430.2, AL627171.1, AL645608.1, AL645939.4, AL662844.4, AL662884.1, AL672277.1, AL683813.1, AL691403.2, AL731577.2, AL732292.2, AL732314.6, ALAS1, ALDH18A1, ALDH1A2, ALDH1B1, ALDH1L1-AS2, ALDH3A2, ALDH3B1, ALDH4A1,
ALDH5A1, ALDH6A1, ALDH7A1, ALDOA, ALDOC, ALG1, ALG10, ALG10B, ALG12, ALG13, ALG14, ALG5, ALG6, ALG8, ALG9, ALKBH1, ALKBH2, ALKBH3, ALKBH3-AS1, ALKBH4, ALKBH5, ALKBH7, ALMS1, ALOX5, ALOX5AP,
ALPK1, ALS2, ALS2CL, AMBRA1, AMD1, AMDHD1, AMMECR1L, AMN1, AMN1-AS1, AMOT, AMOTL1, AMOTL2, AMPD2, AMPD3, ANAPC10, ANAPC11, ANAPC13, ANAPC15, ANAPC16, ANAPC2, ANAPC5, ANAPC7, ANGEL1, ANGEL2, ANGPTL8,
ANK1, ANK2, ANK3, ANKEF1, ANKFY1, ANKIB1, ANKMY2, ANKRA2, ANKRD1, ANKRD11, ANKRD12, ANKRD13A, ANKRD13B, ANKRD13C, ANKRD17, ANKRD17-DT, ANKRD22, ANKRD24, ANKRD31, ANKRD34A, ANKRD36, ANKRD36B, ANKRD37, ANKRD40, ANKRD42,
ANKRD42-DT, ANKRD44, ANKRD52, ANKRD53, ANKRD54, ANKRD55, ANKRD55-AS1, ANKRD63, ANKS1A, ANKS3, ANKS6, ANO10, ANO8, ANO9, ANP32AP1, ANP32B, ANP32E, ANPEP, ANTKMT, ANTXR2, ANXA11, ANXA2, ANXA2R, ANXA3, ANXA4,
ANXA6, AOPEP, AP000146.1, AP000547.3, AP000640.1, AP000769.2, AP000781.1, AP000786.1, AP000821.1, AP000936.1, AP001011.1, AP001046.1, AP001062.2, AP001160.3, AP001178.1, AP001180.2, AP001267.1, AP001267.2, AP001267.4, AP001363.2, AP001437.1, AP001619.1, AP002008.1, AP002358.1, AP002478.2,
AP002840.2, AP003064.1, AP003181.1, AP003419.2, AP003419.3, AP003472.2, AP003498.1, AP003774.1, AP004609.1, AP005137.2, AP005210.1, AP005264.4, AP005329.3, AP006333.1, AP006621.1, AP007216.2, AP1G1, AP1G2, AP1G2-AS1, AP1M2, AP1S1, AP2A2, AP2B1, AP2M1, AP2S1,
AP3B1, AP3B2, AP3D1, AP3M1, AP3M2, AP3S1, AP3S2, AP4B1, AP4E1, AP4M1, AP5B1, AP5M1, AP5Z1, APBA2, APBA3, APBB1, APBB2, APBB3, APC2, APCDD1L, APEH, APELA, APH1A, API5, APLF,
APLP1, APLP2, APOBEC3B, APOBEC3C, APOBEC3D, APOBEC3H, APOBR, APOL3, APOL4, APOLD1, APOM, APOOL, APPBP2, APTX, AQP1, AQP10, AQP7, AQP8, AQR, ARAP1, ARB2A, AREG, AREL1, ARF1, ARFGAP1,
ARFGEF2, ARFIP2, ARFRP1, ARG2, ARGLU1, ARHGAP1, ARHGAP10, ARHGAP11B-DT, ARHGAP15, ARHGAP17, ARHGAP21, ARHGAP22, ARHGAP25, ARHGAP26, ARHGAP27, ARHGAP28, ARHGAP30, ARHGAP31-AS1, ARHGAP32, ARHGAP33, ARHGAP4, ARHGAP45, ARHGAP9, ARHGDIA, ARHGDIB,
ARHGEF1, ARHGEF10, ARHGEF11, ARHGEF12, ARHGEF19-AS1, ARHGEF2, ARHGEF2-AS1, ARHGEF3, ARHGEF37, ARHGEF38, ARHGEF39, ARHGEF6, ARHGEF7, ARHGEF9, ARID1A, ARID1B, ARID2, ARID3A, ARID3B, ARID4A, ARID4B, ARIH1, ARIH2, ARIH2OS, ARL1,
ARL13B, ARL14EP, ARL14EPL, ARL16, ARL2, ARL2-SNX15, ARL2BP, ARL2BPP10, ARL4A, ARL4D, ARL5B, ARL6IP1, ARL6IP4, ARL6IP5, ARL6IP6, ARMC5, ARMC6, ARMC8, ARMCX2, ARMCX3, ARMH1, ARMH4, ARNT, ARPC1A, ARPC1B,
ARPC2, ARPC3, ARPC4, ARPC4-TTLL3, ARPC5L, ARPP19, ARPP21-AS1, ARRB2, ARRDC1, ARRDC2, ARRDC3, ARRDC4, ARRDC5, ARSA, ARSB, ARSD, ARSG, ARV1, ARVCF, ASAH1, ASAP1, ASAP2, ASAP3, ASB1, ASB15,
ASB16-AS1, ASB2, ASB6, ASB7, ASB8, ASB9, ASCC1, ASCC2, ASCC3, ASF1A, ASGR1, ASH1L, ASH2L, ASIC1, ASNS, ASNSD1, ASPHD1, ASPHD2, ASPM, ASPSCR1, ASS1, ASS1P1, ASS1P11, ASS1P12, ASS1P13,
ASS1P14, ASS1P4, ASS1P7, ASS1P9, ASTN2, ASXL1, ASXL2, ASXL3, ATAD1, ATAD2, ATAD2B, ATAD3A, ATAT1, ATF1, ATF3, ATF6, ATF6-DT, ATF7, ATF7-NPFF, ATF7IP, ATG10, ATG101, ATG12, ATG13, ATG16L1,
ATG16L2, ATG3, ATG4A, ATG4B, ATG4C, ATG5, ATG7, ATIC, ATL1, ATL2, ATM, ATMIN, ATN1, ATOX1, ATP10A, ATP10B, ATP11C, ATP13A1, ATP13A2, ATP13A4, ATP1A1, ATP1B2, ATP1B3, ATP2A1, ATP2A2,
ATP2A3, ATP2B1, ATP2B3, ATP2B4, ATP2C1, ATP5F1A, ATP5F1B, ATP5F1D, ATP5MC1, ATP5MC2, ATP5MC3, ATP5ME, ATP5MG, ATP5MJ, ATP5PD, ATP5PF, ATP5PO, ATP6AP1, ATP6AP1-DT, ATP6AP2, ATP6V0A1, ATP6V0A2, ATP6V0C, ATP6V0CP3, ATP6V1A,
ATP6V1B2, ATP6V1D, ATP6V1E2, ATP6V1G1, ATP6V1G2, ATP6V1G2-DDX39B, ATP6V1H, ATP7B, ATP8A1, ATP8B3, ATP9B, ATPAF1, ATPAF2, ATPSCKMT, ATRN, ATRX, ATXN1, ATXN1L, ATXN7L1, AUNIP, AUP1, AURKA, AURKAIP1, AURKB, AUTS2,
AVPI1, AXDND1, AZIN1, AZIN2, B3GALNT2, B3GALT1-AS1, B3GALT9, B3GAT3, B3GNT6, B3GNT7, B4GALT5, B4GALT6, B4GAT1, B4GAT1-DT, B9D1, BAALC, BABAM2, BACC1, BACH2, BAD, BAG2, BAG6, BAHCC1, BAHD1, BAIAP2,
BAIAP2L1, BAK1, BAMBI, BANK1, BANP, BAP1, BARHL1, BASP1, BASP1-AS1, BATF, BAX, BAZ1B, BAZ2A, BAZ2B, BAZ2B-AS1, BBC3, BBIP1, BBLN, BBS1, BBS10, BBS4, BBS7, BBS7-DT, BBX, BCAN-AS2,
BCAP29, BCAP31, BCAR3, BCAS2, BCAS3, BCAT1, BCAT2, BCCIP, BCDIN3D, BCDIN3D-AS1, BCKDHA, BCKDHB, BCKDK, BCL10, BCL11B, BCL2, BCL2A1, BCL2L12, BCL2L13, BCL3, BCL6, BCL7C, BCL9, BCL9L, BCORL1,
BCR, BCRP2, BCRP8, BCS1L, BCYRN1, BDH1, BDKRB2, BDNF-AS, BDP1, BEAN1, BECN1, BEND3, BEND6, BEST1, BET1, BEX2, BEX4, BFSP1, BFSP2-AS1, BHLHE22-AS1, BHLHE40, BHLHE40-AS1, BICRAL, BID, BIN1,
BIN3, BIRC2, BIRC3, BIRC6, BIRC7, BLCAP, BLK, BLM, BLMH, BLNK, BLOC1S1, BLOC1S3, BLOC1S6, BLTP1, BLTP2, BLVRA, BLZF1, BMAL2, BMF, BMI1, BMP1, BMP8A, BMS1, BMS1P1, BMS1P4,
BMS1P4-AGAP5, BNIP1, BNIP2, BNIP3L, BNIP5, BOD1, BOD1L1, BOLA3, BOLA3-DT, BOP1, BORCS5, BORCS7, BORCS8, BPHL, BPNT1, BPTF, BRAF, BRAP, BRAT1, BRCA1, BRCA2, BRD1, BRD10, BRD2, BRD3,
BRD4, BRD7, BRD8, BRD9, BRF1, BRF2, BRI3, BRK1, BRK1P2, BRME1, BRPF1, BRPF3, BRSK1, BRSK2, BRWD1, BRWD3, BSCL2, BSDC1, BSG, BSN, BSN-DT, BTAF1, BTBD1, BTBD19, BTBD2,
BTBD7, BTBD8, BTBD9, BTF3L4, BTG1, BTG2, BTG2-DT, BTG3-AS1, BTLA, BTN2A1, BTN2A2, BTNL8, BTNL9, BTRC, BUB1, BUB3, BUD13, BUD13-DT, BUD31, BX284668.6, BX539320.1, BYSL, BZW1, BZW2, C10orf105,
C10orf88, C10orf88B, C10orf95-AS1, C11orf21, C11orf24, C11orf58, C11orf65, C11orf68, C11orf71, C11orf91, C12orf42, C12orf43, C12orf57, C12orf60, C12orf76, C15orf40, C15orf61, C16orf46-AS1, C17orf107, C17orf47, C17orf58, C17orf75, C18orf32, C19orf12, C19orf25,
C19orf44, C19orf47, C19orf53, C19orf73, C1D, C1GALT1, C1orf159, C1orf174, C1orf216, C1orf35, C1orf53, C1orf54, C1orf74, C1QBP, C1QTNF6, C1QTNF7, C1S, C20orf204, C21orf91, C22orf31, C22orf39, C22orf46P, C2CD2, C2CD2L, C2CD3,
C2CD4C, C2CD5, C2orf15, C2orf42, C2orf69, C2orf92, C3, C3AR1, C3orf38, C3orf70, C3orf85, C3orf86P, C4orf33, C4orf46, C5, C5AR1, C5orf15, C5orf24, C5orf46, C5orf63, C6orf120, C6orf132, C6orf141, C6orf47, C6orf52,
C6orf62, C7orf25, C8G, C8orf58, C8orf82, C9, C9orf43, C9orf72, CA11, CA13, CA5BP1, CA8, CAAP1, CAB39, CABLES1, CABLES2, CABP1, CABP1-DT, CABP2, CACFD1, CACNA1A, CACNA1D, CACNA1F, CACNA1H, CACNB3,
CACNG2, CACNG7, CACYBP, CADM1, CAGE1, CALB1, CALCB, CALCOCO1, CALCOCO2, CALCR, CALCRL, CALHM5, CALM1, CALM2, CALM3, CALR, CALR3, CAMK2D, CAMK2G, CAMKMT, CAMLG, CAMP, CAMTA1, CAMTA2, CAND1,
CAND2, CANT1, CANX, CAP1P2, CAPG, CAPN11, CAPN12, CAPN14, CAPN2, CAPN3, CAPN5, CAPN7, CAPN8, CAPNS1, CAPRIN1, CAPS2, CAPZA1, CAPZA2, CAPZA3, CARD10, CARD19, CARD8, CARD8-AS1, CARHSP1, CARM1,
CARNMT1, CARS1, CARS2, CASC2, CASC3, CASC9, CASP10, CASP7, CASP8, CASP9, CASS4, CAST, CASTOR3P, CATIP, CATIP-AS2, CATSPER1, CATSPERB, CATSPERD, CATSPERG, CAV2-DT, CBFA2T2, CBFA2T3, CBFB, CBLL1, CBLN1,
CBR3, CBR3-AS1, CBR4, CBX1, CBX3, CBX4, CBX5, CBX6, CBX7, CBX8, CBY1, CBY2, CC2D1A, CC2D1B, CC2D2B, CCAR2, CCDC102A, CCDC107, CCDC117, CCDC12, CCDC121, CCDC124, CCDC126, CCDC13, CCDC136,
CCDC137P1, CCDC144A, CCDC144CP, CCDC146, CCDC149, CCDC150, CCDC159, CCDC162P, CCDC163, CCDC167, CCDC169, CCDC169-SOHLH2, CCDC171, CCDC174, CCDC183, CCDC184, CCDC187, CCDC192, CCDC194, CCDC22, CCDC25, CCDC28A, CCDC28A-AS1, CCDC28B, CCDC30,
CCDC32, CCDC38, CCDC47, CCDC57, CCDC59, CCDC66, CCDC74A, CCDC77, CCDC8, CCDC85A, CCDC85C, CCDC86, CCDC86P2, CCDC87, CCDC88A, CCDC88B, CCDC88C, CCDC9, CCDC90B, CCDC92, CCDC97, CCHCR1, CCIN, CCL17, CCL20,
CCL22, CCL25, CCL3, CCL3-AS1, CCL3L3, CCL4, CCL4L2, CCL5, CCL8, CCM2, CCN1, CCNA2, CCNB1, CCNB1IP1, CCNB3, CCNC, CCND1, CCND2, CCND2-AS1, CCND3, CCNE1, CCNE2, CCNG1, CCNG2, CCNH,
CCNI, CCNI2, CCNK, CCNL1, CCNQ, CCNT1, CCNT2, CCP110, CCPG1, CCR1, CCR5, CCR7, CCSAP, CCSER2, CCT2, CCT4, CCT5, CCT6A, CCT6B, CCZ1, CCZ1B, CD101-AS1, CD160, CD163, CD163L1,
CD164, CD19, CD1D, CD22, CD226, CD244, CD274, CD28, CD2AP, CD2BP2, CD300LG, CD320, CD37, CD46P1, CD5, CD53, CD55, CD69, CD74, CD79B, CD81-AS1, CD86, CD8A, CD96, CD99,
CDADC1, CDC14B, CDC25A, CDC25B, CDC26, CDC27, CDC34, CDC37, CDC37L1, CDC37L1-DT, CDC40, CDC42, CDC42BPA, CDC42EP1, CDC42EP2, CDC42EP3, CDC42EP4, CDC42EP5, CDC42SE1, CDC42SE2, CDC45, CDC50A, CDC5L, CDC7, CDC73,
CDCA2, CDCA3, CDCA4, CDCA5, CDCA7, CDCA7L, CDCA8, CDH11, CDH18, CDH24, CDH3, CDHR3, CDIP1, CDIPT, CDIPTOSP, CDK1, CDK10, CDK11A, CDK11B, CDK12, CDK13, CDK14, CDK16, CDK17, CDK18,
CDK19, CDK2, CDK20, CDK2AP2, CDK4, CDK5, CDK5R1, CDK5RAP1, CDK5RAP2, CDK7, CDK9, CDKAL1, CDKL1, CDKL3, CDKN1B, CDKN2AIP, CDKN2C, CDKN3, CDNF, CDON, CDS1, CDT1, CDV3, CDYL2, CEACAM1,
CEACAM19, CEACAM21, CEACAM22P, CEACAM7, CEBPA-DT, CEBPB, CEBPB-AS1, CEBPD, CEBPE, CEBPG, CECR2, CELA2B, CELF1, CELF2-AS2, CELF3, CELF6, CELSR1, CELSR3, CEMP1, CENPA, CENPC, CENPE, CENPF, CENPK, CENPM,
CENPN, CENPO, CENPP, CENPQ, CENPT, CENPV, CENPW, CEP104, CEP112, CEP120, CEP128, CEP131, CEP15, CEP152, CEP164, CEP164P1, CEP170, CEP19, CEP192P1, CEP250, CEP295NL, CEP44, CEP55, CEP57, CEP57L1,
CEP63, CEP72, CEP78, CEP83, CEP83-DT, CEP85, CEP85L, CEP95, CERCAM, CERT1, CES2, CES5A, CETN2, CFAP107, CFAP126, CFAP20, CFAP20DC, CFAP210, CFAP221, CFAP251, CFAP298, CFAP298-TCP10L, CFAP299, CFAP410, CFAP418,
CFAP43, CFAP54, CFAP57, CFAP68, CFAP69, CFAP74, CFAP77, CFAP96, CFAP97, CFDP1, CFL1, CFL1P1, CFLAR, CFLAR-AS1, CGA, CGB1, CGB2, CGGBP1, CGRRF1, CHAC1, CHAF1A, CHAF1B, CHCHD1, CHCHD2P1, CHCHD5,
CHCHD6, CHCHD7, CHCT1, CHD1, CHD2, CHD3, CHD4, CHD6, CHD7, CHD8, CHD9, CHDH, CHEK1, CHEK2, CHFR, CHGA, CHGB, CHI3L2, CHIC2, CHID1, CHILL1, CHIT1, CHL1, CHLSN, CHM,
CHMP1A, CHMP1B, CHMP2A, CHMP3, CHMP4A, CHMP4B, CHMP4C, CHMP6, CHMP7, CHP1, CHPF, CHPT1, CHRDL2, CHRNA1, CHRNA6, CHRNB4, CHRNG, CHROMR, CHST11, CHST12, CHST2, CHSY1, CHTF18, CHTF8, CHTOP,
CHUK, CIAO1, CIAO2A, CIAO2B, CIAO3, CIB2, CIB4, CIC, CIDECP1, CIITA, CILK1, CILP, CIMAP1C, CIMIP5, CIP2A, CIRBP, CIRSR, CISD2, CISTR, CITED1, CITED2, CITED4, CIZ1, CKB, CKLF,
CKLF-CMTM1, CKMT2-AS1, CKS1B, CKS2, CLASP1, CLASP2, CLASRP, CLCC1, CLCF1, CLCN3, CLCN3P1, CLCNKB, CLDN12, CLDN14, CLDN14-AS1, CLDN6, CLDN7, CLEC16A, CLEC17A, CLEC2B, CLEC2D, CLEC4GP1, CLEC7A, CLECL1P, CLHC1,
CLIC1, CLIC4, CLIC5, CLINT1, CLIP1, CLIP4, CLK1, CLK2, CLK3, CLK4, CLMP, CLN3, CLN5, CLN6, CLN8, CLN8-AS1, CLNS1A, CLP1, CLPB, CLPP, CLPTM1, CLPTM1L, CLPX, CLSTN3, CLTB,
CLTC, CLU, CLUH, CLUL1, CMC1, CMC2, CMTM3, CMTR1, CMTR2, CNBD2, CNDP2, CNEP1R1, CNGA1, CNGB1, CNIH1, CNIH2, CNIH3, CNIH4, CNKSR3, CNN1, CNN2, CNN3, CNNM2, CNNM3, CNOT10,
CNOT12, CNOT2, CNOT3, CNOT6, CNOT7, CNOT8, CNOT9, CNPPD1, CNPY1, CNPY3, CNTN2, CNTN4, CNTNAP2, CNTRL, CNTROB, COA1, COA6, COA6-AS1, COASY, COBLL1, COCH, COG1, COG3, COG4, COG5,
COG7, COG8, COIL, COL16A1, COL19A1, COL1A1, COL20A1, COL4A2, COL4A2-AS2, COL6A1, COL6A3, COL6A4P1, COL9A1, COLEC11, COLEC12, COLGALT1, COLGALT2, COMMD10, COMMD2, COMMD4, COMMD6, COMMD7, COMMD8, COMMD9, COMTD1,
COP1, COPA, COPB1, COPB2, COPB2-DT, COPE, COPG2, COPS2, COPS4, COPS5, COPS7A, COPS7B, COPS8, COPS8-DT, COPS9, COQ10A, COQ2, COQ5, COQ6, COQ7, COQ7-DT, CORO1A, CORO1C, CORO6, CORO7,
COTL1, COX10, COX10-DT, COX14, COX16, COX18, COX19, COX4I1, COX5A, COX6B1, COX6B1P7, COX6CP18, COX6CP5, COX7A2, COX7A2L, COX7B, COX7CP3, COX8A, COXFA4, CP, CPA5, CPAMD8, CPAMD8P1, CPAP, CPD,
CPE, CPEB1, CPEB2-DT, CPEB3, CPEB4, CPED1, CPLANE2, CPLX1, CPLX2, CPN1, CPN2, CPNE1, CPNE2, CPNE5, CPNE6, CPNE7, CPNE8, CPPED1, CPQ, CPSF1, CPSF2, CPSF6, CPSF7, CPT1A, CPT1B,
CPTP, CR1L, CRABP2, CRACD, CRACR2B, CRADD, CRAMP1, CRAT, CRBN, CREB1, CREB3, CREB3L1, CREB3L2, CREB3L3, CREB3L4, CREB5, CREBBP, CREBRF, CREBZF, CRELD1, CRELD2, CREM, CRIPT, CRK, CRKL,
CRLF2, CROCCP2, CRPPA-AS1, CRTAM, CRTC1, CRTC3-AS1, CRX, CRYBB2P1, CRYM, CRYZL1, CRYZL2P-SEC16B, CS, CSAG1, CSAG4, CSDE1, CSF2RA, CSF2RB, CSF2RBP1, CSF3R, CSH1, CSK, CSMD1, CSMD3, CSNK1A1, CSNK1D,
CSNK1E, CSNK1G1, CSNK1G2, CSNK1G3, CSNK2A1, CSNK2A2, CSNK2B, CSPP1, CSRNP1, CSRP1, CSRP1-AS1, CSTA, CSTB, CSTF1, CSTF2, CSTF2T, CSTF3, CSTF3-DT, CSTPP1, CT70, CT75, CTAGE1, CTAGE3P, CTBP1, CTBP1-DT,
CTBP2, CTC1, CTCF, CTDNEP1, CTDP1, CTDP1-DT, CTDSPL, CTDSPL2, CTH, CTHRC1, CTIF, CTNNA1, CTNNA1-AS1, CTNNA2, CTNNAL1, CTNNB1, CTNNBIP1, CTNND1, CTSA, CTSB, CTSS, CTSV, CTSZ, CTTN, CTTNBP2,
CTU2, CTXN1, CUEDC1, CUEDC2, CUL1, CUL2, CUL4A, CUL4B, CUL7, CUL9, CUTA, CUX1, CWC15, CWC22, CWC25, CWC27, CWF19L1, CXCL12, CXCL2, CXCL8, CXCR3, CXCR5, CXorf38, CXorf66, CXXC1,
CXXC4, CXXC4-AS1, CXXC5, CYB561D2, CYB5B, CYB5D2, CYB5R4, CYB5R5, CYBA, CYBC1, CYBRD1, CYCS, CYLC1, CYLD, CYMP-AS1, CYP17A1, CYP1B1-AS1, CYP2C8, CYP2E1, CYP4F11, CYP4F12, CYP4V2, CYP51A1, CYP51A1-AS1, CYRIB,
CYS1, CYSRT1, CYSTM1, CYTH1, CYTH4, CYTOR, DAAM1, DAB1, DAB2, DACT3, DACT3-AS1, DAG1, DAGLA, DAGLB, DALRD3, DANCR, DAO, DAP, DAP3, DAPP1, DARS1-AS1, DAXX, DAZAP1, DAZAP2, DBF4,
DBF4B, DBN1, DBNDD1, DBNDD2, DBNL, DBP, DBT, DCAF1, DCAF11, DCAF12, DCAF13, DCAF15, DCAF16, DCAF5, DCAF6, DCAF7, DCAF8, DCAKD, DCC, DCDC1, DCDC2, DCHS1, DCHS2, DCK, DCLRE1A,
DCLRE1B, DCP1A, DCP1B, DCPH1, DCTD, DCTN1, DCTN2, DCTN3, DCTN4, DCTN5, DCTN6-DT, DCTPP1, DCUN1D2, DCUN1D3, DCUN1D4, DCUN1D5, DDA1, DDB2, DDC-AS1, DDHD1, DDI2, DDIAS, DDIT3, DDIT4, DDOST,
DDR1, DDR2, DDX1, DDX10, DDX11, DDX11-AS1, DDX11L10, DDX11L2, DDX17, DDX18, DDX19A, DDX19A-DT, DDX19B, DDX21, DDX23, DDX25, DDX27, DDX31, DDX41, DDX42, DDX46, DDX47, DDX49, DDX5, DDX51,
DDX52, DDX54, DDX56, DDX59, DDX59-AS1, DDX60L, DEAF1, DECR2, DEDD, DEF8, DEFB116, DEK, DELE1, DEMA1, DENND11, DENND1A, DENND1C, DENND2A, DENND2B, DENND2D, DENND3, DENND3-AS1, DENND4A, DENND4B, DENND4C,
DENND5A, DENND6A, DENND6A-DT, DENND6B, DEPDC4, DEPDC5, DEPP1, DERL2, DERL3, DESI1, DEXI, DFFB, DGAT1, DGAT2, DGAT2-DT, DGCR2, DGCR8, DGKA, DGKD, DGKE, DGKI, DGKQ, DGKZ, DGLUCY, DGUOK,
DHCR7, DHCR7-DT, DHDDS, DHDH, DHFR, DHODH, DHPS, DHRS1, DHRS12, DHRS13, DHRS4-AS1, DHRS7B, DHRS7C, DHTKD1, DHX16, DHX29, DHX33, DHX34, DHX36, DHX37, DHX38, DHX40, DHX57, DHX58, DHX8,
DIABLO, DIAPH1, DIAPH1-AS1, DIAPH3, DICER1, DICER1-AS1, DIDO1, DIMT1, DIMT1P1, DIO2, DIP2B, DIPK2A, DIS3L, DIS3L-AS1, DIS3L2, DISP3, DIXDC1, DKC1, DKFZP434A062, DKKL1, DLAT, DLC1, DLEC1, DLG4, DLG5,
DLGAP1, DLGAP1-AS6, DLGAP2, DLGAP4, DLGAP4-AS1, DLGAP5, DLL1, DLST, DMAC2, DMAC2L, DMAP1, DMBT1L1, DMC1, DMD, DMGDH, DMTF1, DMTF1-AS1, DMWD, DMXL1, DMXL2, DNA2, DNAAF1, DNAAF10, DNAAF3, DNAAF5,
DNAAF8, DNAAF9, DNAH11, DNAH14, DNAH9, DNAI1, DNAI3, DNAJA2, DNAJA2-DT, DNAJA3, DNAJB1, DNAJB11, DNAJB12, DNAJB2, DNAJB4, DNAJB5, DNAJB5-DT, DNAJB6, DNAJB8, DNAJB8-AS1, DNAJB9, DNAJC1, DNAJC11, DNAJC12, DNAJC14,
DNAJC16, DNAJC18, DNAJC19, DNAJC2, DNAJC21, DNAJC24, DNAJC25, DNAJC25-GNG10, DNAJC27, DNAJC27-AS1, DNAJC28, DNAJC5, DNAJC9-AS1, DNASE1, DNASE1L3, DNHD1, DNM1, DNM1L, DNM2, DNMBP, DNMT1, DNMT3A, DNMT3B, DNPEP, DNPEP-AS1,
DNPH1, DNTTIP1, DOC2B, DOCK10, DOCK11, DOCK2, DOCK4, DOCK6, DOCK7, DOCK7-DT, DOCK8, DOCK9, DOHH, DOK1, DOK2, DOK3, DONSON, DORIP1, DOT1L, DPCD, DPF1, DPF3, DPH2, DPH3, DPH5,
DPH5-DT, DPH6, DPH6-DT, DPH7, DPM1, DPP3, DPP4, DPP7, DPP9, DPY19L1, DPY19L2P2, DPY30, DPYSL3, DQX1, DRAM1, DRAP1, DRC12, DRC3, DRC4, DRC8, DRC9, DRG2, DSCAM-AS1, DSCR4, DSCR8,
DSE, DSN1, DST, DSTN, DSTYK, DTD1, DTD2, DTL, DTNA, DTNB, DTNBP1, DTWD2, DTX4, DTYMK, DUS1L, DUS2, DUS3L, DUS4L, DUSP1, DUSP10, DUSP11, DUSP13B, DUSP16, DUSP18, DUSP22,
DUSP23, DUSP3, DUSP6, DUSP7, DUSP8, DUT, DUT-AS1, DVL1, DVL3, DXO, DYNC1I2, DYNC1LI2, DYNC1LI2-DT, DYNC2H1, DYNC2I2, DYNC2LI1, DYNLL1, DYNLL2, DYNLRB2, DYNLT1, DYNLT2, DYNLT2B, DYNLT3, DYRK1A, DYRK3,
DYRK3-AS1, DYRK4, DZANK1, DZIP1L, DZIP3, E2F2, E2F5, E4F1, EAF1, EAPP, EARS2, EBAG9, EBF1, EBF4, EBLN3P, EBNA1BP2, EBP, ECD, ECE1, ECH1, ECI1, ECI2, ECI2-DT, ECPAS, EDC3,
EDC4, EDEM1, EDF1, EEA1, EED, EEF1A1, EEF1A1P23, EEF1A1P34, EEF1AKMT3, EEF1B2, EEF1B2P3, EEF1D, EEF1G, EEF1GP7, EEF2, EEF2K, EEF2KMT, EEFSEC, EEIG1, EFCAB11, EFCAB13, EFCAB14, EFCAB14-AS1, EFCAB5, EFCAB6,
EFCAB6-DT, EFCAB7, EFCAB9, EFHB, EFHC1, EFHD1, EFHD2, EFL1, EFNA1, EFNA3, EFNA5, EFNB1, EFR3A, EFTUD2, EGFLAM-AS1, EGLN2, EGLN3, EGOT, EGR3, EGR4, EHD1, EHD3, EHD4, EHHADH, EI24,
EID1, EID2, EID2B, EIF1, EIF2AK1, EIF2AK3, EIF2AK3-DT, EIF2B1, EIF2B3, EIF2B4, EIF2B5, EIF2D, EIF2S1, EIF2S2, EIF2S3, EIF3B, EIF3D, EIF3E, EIF3F, EIF3G, EIF3H, EIF3I, EIF3J, EIF3J-DT, EIF3K,
EIF3KP3, EIF4A1, EIF4A1P4, EIF4A2, EIF4B, EIF4E, EIF4E2, EIF4EBP2, EIF4EBP3, EIF4ENIF1, EIF4G1, EIF4G2, EIF4H, EIF5A, EIF5B, EIF6, EIPR1, ELAC1, ELAC2, ELAPOR1, ELAVL1, ELF1, ELF2, ELF3, ELF4,
ELK3, ELK4, ELL, ELL2, ELL3, ELMO1, ELMO2, ELMOD3, ELN, ELN-AS1, ELOC, ELOVL1, ELOVL5, ELOVL6, ELP1, ELP3, ELP5, EMC1, EMC1-AS1, EMC10, EMC2, EMC3, EMC4, EMC7, EMC8,
EME1, EMG1, EMG1-1, EMILIN2, EML2, EML6, EMP1, EMP3, EMSY, EMSY-DT, ENAH, ENC1, ENDOD1, ENDOG, ENDOV, ENO1, ENO1-AS1, ENO1P3, ENO3, ENOPH1, ENPEP, ENPP3, ENPP7P8, ENSA, ENSG00000004866,
ENSG00000063587, ENSG00000064489, ENSG00000100101, ENSG00000103472, ENSG00000105793, ENSG00000105889, ENSG00000111850, ENSG00000115239, ENSG00000119812, ENSG00000120709, ENSG00000122043, ENSG00000124224, ENSG00000124593, ENSG00000125899, ENSG00000130703, ENSG00000133961, ENSG00000137843, ENSG00000139323, ENSG00000140650, ENSG00000141858, ENSG00000141979, ENSG00000144455, ENSG00000145391, ENSG00000145979, ENSG00000148362,
ENSG00000149557, ENSG00000151327, ENSG00000152926, ENSG00000154874, ENSG00000156273, ENSG00000163156, ENSG00000164053, ENSG00000165121, ENSG00000166984, ENSG00000167774, ENSG00000169084, ENSG00000169093, ENSG00000170919, ENSG00000171570, ENSG00000171714, ENSG00000172186, ENSG00000174840, ENSG00000175170, ENSG00000176700, ENSG00000176912, ENSG00000177337, ENSG00000178882, ENSG00000180385, ENSG00000181135, ENSG00000181222
